Organism: Homo sapiens
Source: Enrichr library Epigenomics Roadmap HM ChIP-seq
Set type: genes marked by a histone modification in a cell type, from ChIP-seq
Resource: http://www.roadmapepigenomics.org/

Genes (281):
ZPBP2, POM121L12, TPTE2, ZNF518A, TEX12, KLHL34, KDM3B, GDI1, LILRA2, ZNF729, ZNF208, MPEG1, TBX20, DEFB128, ZNF107, TDRD5, OTUD6A, B3GALNT1, ERAS, POU3F4, KLHL35, PQBP1, CACNA1B, FZD9, LY9,
LHX8, MIR124-2, KRTAP10-4, TFE3, PEG3, KRTAP10-12, FOXA2, HOXC4, HSP90AB3P, LILRA6, MAMDC2, OR2Z1, SLC6A15, ZNF449, SPACA1, PCDHB6, PLD4, DRD5, BPIFA2, MSX2, EMD, PAMR1, PCDHB10, CACNA1E, RBMXL2,
AGBL1, TDRD9, FBLL1, TDRD6, RIC3, GPR50, SH3KBP1, ZNF329, RPA2, DHX40, DEFB125, DCAF4L2, TBC1D30, DCAF12L1, VIPR1, SRPRB, TPTE, HRH4, PRLHR, FAAH, FAM3A, ROBO1, CLEC5A, BCL2L10, TMSB4X,
AMOT, ZNF99, DQX1, FAM110C, PCDHB9, HTR1A, KRT72, KCNV2, OR2L13, MIR379, SYCP1, TIMM17B, COX8C, ZNF728, ARHGAP6, NPAS4, TACR3, KRTAP10-3, ALG13, SLC45A2, ZNF90, PRR23C, LILRB1, ANKMY1, HOXD4,
TBX5, HOXC5, MOV10L1, ZFR2, MAMLD1, PABPC1, HOXD10, PCDHAC1, MSL3, ALDH3B2, NOS3, IL36B, PCSK6, MBNL3, KCNA4, SNX16, KRTAP4-6, HSF5, CLEC9A, SLC2A14, MIR382, OPN1SW, ESX1, PTCHD3, CMYA5,
GPR141, ZNF708, KRTAP4-7, SLC2A3, CDC27, CARTPT, GPR6, ZFP3, ABCA17P, AHSP, LILRA1, MIR615, MAB21L2, NRK, SCGB1C1, GLS2, CBLN4, PCDHGB5, KRTAP10-6, KRTAP4-11, KRTAP10-11, MSL3B, GPC4, CPEB1, HSP90AB1,
OR4C3, NDN, HYMAI, OGT, PRR23B, SLFN11, TC2N, SLFN13, ZNF490, GSX1, ZNF280B, GPR26, SGCE, MTX3, ATP6AP2, TARM1, LILRA4, PPP1R3D, YY2, KRTAP4-12, CERS3, MAP7D2, OR4Q3, NEFM, UPB1,
CHST7, GPR101, ZNF732, MAOB, PTCHD1, FGF13, PRPS2, LCMT2, MYF5, PCDHB5, WNK3, GPC3, KCNIP4, PEG10, NNAT, KRTAP10-1, CR1, SLC15A1, OTUD5, PON1, CNKSR2, KRTAP10-8, MIR127, ADRA2B, PRDM9,
XCR1, KCNG2, CR1L, RDH16, NKAPL, MEFV, KLHL33, LILRA3, LILRB5, MIR193A, PAPOLB, IL36R, ZNF726, KRT32, ZNF595, FAM50B, DCAF4L1, PARVA, TNK1, MIR153-2, ZNF718, TMPRSS12, CCDC166, ZNF91, OR6P1,
HOXC13, GPRASP2, LONRF3, KRTAP10-10, SOX3, ZNF569, FERD3L, FOXI2, ZFP42, HOXC6, MAPDA, OR10H4, ELAVL2, OR2AT4, LILRB2, SDR42E1, RBM3, OR10H3, DCAF12L2, COL24A1, PCSK1, ZNF667, PRR23A, ZNF117, GSPT2,
TM4SF19, MIR1179, KRTAP10-2, CDX4, TCERG1L, DCAF4, PABPC3, PASD1, PGK1, NAP1L5, DGKK, SPESP1, CDH1, ARMCX5-GPRASP2, KCNC1, LYPD5, PRDM7, ZNF716, HCFC1, SCGB1C2, SUN5, DOCK11, KRTAP10-9, HORMAD2, MAEL,
KRTAP10-5, MYH14, TRAK1, TEKT4, THNSL2, DLK2

Gene list: H3K9me3 CD34 Cultured Cells
